carbonyl reductase (NADPH) activity
Candida parapsilosis CDC317, Gene Ontology annotations

Catalysis of the reaction: a secondary alcohol + NADP+ = a ketone + H+ + NADPH.

Identifier: GO:0004090
Parent terms: is a alcohol dehydrogenase (NADP+) activity
Aspect: molecular function
Evidence codes: IDA direct assay

Genes annotated directly (5):
- ADH1 (Adh1p): enables, IDA PMID:22378533
- SADH: enables, IDA PMID:23355692; IDA PMID:23471075; IDA PMID:22378533; IDA PMID:27387009
- SCR2: enables, IDA PMID:21505708; IDA PMID:20833539; IDA PMID:34984874
- SCR3: enables, IDA PMID:21505708
- SOU2: enables, IDA PMID:21505708
